Organism: Homo sapiens
Source: Enrichr library GO Biological Process 2026
Set type: genes annotated to a Gene Ontology biological process
Resource: http://www.geneontology.org/

Genes (156):
ADGRB1, AGAP2, AKT1, APCS, APOE, ATRAID, AZIN1, AZIN2, BAG6, BTG2, CALR, CAPRIN1, CD84, CDK5, CDK5RAP3, CLN3, CLN8, CLU, CNOT1, CNOT10, CNOT9, CPEB3, CRYAB, CSNK2A1, CST3,
CST4, CSTA, CSTB, CYFIP1, CYP51A1, DAB2IP, DAPK1, DAPK3, DDX3X, DDX6, DHFR, DHX36, DNAJC1, EDN1, EDNRB, EGFR, EIF2AK1, EIF2AK2, EIF2AK3, EIF4A3, EIF4E, EIF4E2, EIF4EBP1, EIF4ENIF1, ENC1,
EPHA4, EPRS1, F2, FLNA, FLOT2, FMN2, FMR1, GAPDH, GIGYF2, GRB7, GZMB, HDAC6, HELZ, HMGCR, HSPG2, IAPP, IFRD2, IGF2BP1, IGF2BP2, IGF2BP3, IGFBP5, ILF3, INHBB, INS, IRAK3,
ITGAV, ITGB3, KNG1, LARP1, LDLR, LILRB2, LIN28A, LSM14A, MAD2L1, MAD2L2, MALSU1, MDM4, MRPL13, NANOS1, NANOS2, NANOS3, NELL1, NQO1, NUCLEOLIN, OTUD6B, PAIP2, PAIP2B, PATL2, PCIF1, PFDN1,
PFDN2, PFDN4, PFDN5, PFDN6, PHB1, PHF20L1, PIN1, PLAT, PRG3, PRKCG, PRKCH, PRNP, PTX3, PUS7, QKI, RACK1, RBM4, RGP1, RIC1, RIDA, RILP, RNF139, ROCK1, RPL13A, RPS3,
SERBP1, SERPINB12, SERPINE1, SERPINE2, SF3B3, SHMT1, SIRT2, SNX12, SNX3, SORL1, SPINK14, SPINK6, SPINK7, SPINK9, SYNCRIP, TIA1, TM4SF20, TOB1, TREM2, TRIM40, TRIM71, TYMS, UBXN2A, UFSP2, VBP1,
VTN, WT1, YBX1, ZAR1, ZAR1L, ZNF540

Gene list: Negative Regulation of Protein Metabolic Process (GO:0051248)
